# Pheochromocytoma, malignant

Organism: Homo sapiens
Source: Enrichr library DisGeNET
Set type: genes associated with a disease
Resource: https://www.disgenet.org

Genes (9):
- CHGA (chromogranin A)
- HSP90AA1 (heat shock protein 90 alpha family class A member 1)
- IL4R (interleukin 4 receptor)
- MAOB (monoamine oxidase B)
- MAX (MYC associated transcriptional regulator X)
- MIR183 (microRNA 183)
- MIR483 (microRNA 483)
- SCG2 (secretogranin II)
- SDHB (succinate dehydrogenase complex iron sulfur subunit B)
